# nlrc4

Organism: Homo sapiens
Source: Harmonizome dataset GeneRIF Biological Term Annotations
Set type: biological term
Association: gene-biological term associations from literature-supported statements describing functions of genes
Measurement: association by literature curation

NLR family, CARD domain containing 4. This gene encodes a member of the caspase recruitment domain-containing NLR family. Family members play essential roles in innate immune response to a wide range of pathogenic organisms, tissue damage and other cellular stresses. Mutations in this gene result in autoinflammation with infantile enterocolitis. Alternative splicing results in multiple transcript variants. [provided by RefSeq, Oct 2014] (NCBI Entrez Gene Database, 58484)

Genes (7):
CARD8 CASP1 IL1B NAIP NLRC4 NLRP1 NLRP3
